microRNA set: L-phenylalanine transmembrane transporter activity (GO:0015192)
Species: Homo sapiens
Database: miEAA, GO Annotations indirect mature

microRNAs (119):
- hsa-miR-122-5p
- hsa-miR-1228-3p
- hsa-miR-1238-3p
- hsa-miR-1247-3p
- hsa-miR-1250-3p
- hsa-miR-1253
- hsa-miR-1273h-3p
- hsa-miR-1281
- hsa-miR-1304-3p
- hsa-miR-1307-3p
- hsa-miR-1343-3p
- hsa-miR-139-3p
- hsa-miR-140-3p
- hsa-miR-143-5p
- hsa-miR-145-5p
- hsa-miR-150-5p
- hsa-miR-153-5p
- hsa-miR-1825
- hsa-miR-1976
- hsa-miR-199a-5p
- hsa-miR-199b-5p
- hsa-miR-204-5p
- hsa-miR-21-5p
- hsa-miR-211-5p
- hsa-miR-2115-5p
- hsa-miR-2276-3p
- hsa-miR-3124-3p
- hsa-miR-3135b
- hsa-miR-3149
- hsa-miR-3158-5p
- hsa-miR-3166
- hsa-miR-3182
- hsa-miR-3190-5p
- hsa-miR-3199
- hsa-miR-3529-5p
- hsa-miR-3652
- hsa-miR-365a-5p
- hsa-miR-365b-5p
- hsa-miR-3674
- hsa-miR-3678-3p
- hsa-miR-3680-3p
- hsa-miR-377-3p
- hsa-miR-379-5p
- hsa-miR-3926
- hsa-miR-4251
- hsa-miR-4257
- hsa-miR-4258
- hsa-miR-4279
- hsa-miR-4284
- hsa-miR-4287
- hsa-miR-4303
- hsa-miR-4329
- hsa-miR-4418
- hsa-miR-4428
- hsa-miR-4430
- hsa-miR-4438
- hsa-miR-4451
- hsa-miR-4485-5p
- hsa-miR-450b-5p
- hsa-miR-4537
- hsa-miR-4638-5p
- hsa-miR-4643
- hsa-miR-4650-3p
- hsa-miR-4685-3p
- hsa-miR-4691-5p
- hsa-miR-4717-3p
- hsa-miR-4722-3p
- hsa-miR-4771
- hsa-miR-4772-3p
- hsa-miR-493-3p
- hsa-miR-499b-5p
- hsa-miR-5008-5p
- hsa-miR-500b-3p
- hsa-miR-504-3p
- hsa-miR-507
- hsa-miR-509-3-5p
- hsa-miR-509-5p
- hsa-miR-5091
- hsa-miR-5195-3p
- hsa-miR-548s
- hsa-miR-557
- hsa-miR-562
- hsa-miR-564
- hsa-miR-5693
- hsa-miR-5697
- hsa-miR-5698
- hsa-miR-590-3p
- hsa-miR-624-3p
- hsa-miR-6499-3p
- hsa-miR-6504-3p
- hsa-miR-6516-5p
- hsa-miR-6720-3p
- hsa-miR-6722-5p
- hsa-miR-6727-3p
- hsa-miR-6741-3p
- hsa-miR-6742-3p
- hsa-miR-6746-3p
- hsa-miR-6747-3p
- hsa-miR-6749-3p
- hsa-miR-6758-3p
- hsa-miR-6761-5p
- hsa-miR-6770-5p
- hsa-miR-6778-3p
- hsa-miR-6783-3p
- hsa-miR-6792-3p
- hsa-miR-6807-5p
- hsa-miR-6814-5p
- hsa-miR-6832-3p
- hsa-miR-6832-5p
- hsa-miR-6845-3p
- hsa-miR-6852-5p
- hsa-miR-6879-3p
- hsa-miR-6890-3p
- hsa-miR-7110-3p
- hsa-miR-7151-3p
- hsa-miR-8052
- hsa-miR-877-3p
- hsa-miR-939-3p
- hsa-miR-942-3p
